microRNA set: positive regulation of macrophage cytokine production (GO:0060907)
Species: Rattus norvegicus
Database: miEAA, GO Annotations indirect mature

microRNAs (11):
rno-miR-140-5p, rno-miR-199a-5p, rno-miR-144-3p, rno-miR-138-5p, rno-miR-200a-3p, rno-miR-34a-5p, rno-miR-344b-1-3p, rno-miR-9a-5p, rno-miR-93-5p, rno-miR-27a-3p, rno-miR-181c-5p
